# abnormal subclavian artery origin

Organism: Mus musculus
Source: Mouse Genome Informatics, Mammalian Phenotype annotations of single-gene genotypes

any anomaly in the location from which the subclavian artery arises

Genes whose perturbation gives this phenotype (4):
- B9d2 (B9 protein domain 2): B9d2<tm1a(EUCOMM)Wtsi>/B9d2<tm1a(EUCOMM)Wtsi>
- Chtop (chromatin target of PRMT1): Chtop<tm1a(EUCOMM)Wtsi>/Chtop<tm1a(EUCOMM)Wtsi>
- Morc2a (microrchidia 2A): Morc2a<em1(IMPC)Wtsi>/Morc2a<em1(IMPC)Wtsi>
- Rpgrip1l (Rpgrip1-like): Rpgrip1l<tm1a(EUCOMM)Wtsi>/Rpgrip1l<tm1a(EUCOMM)Wtsi>

Identifier: MP:0013979
Parent terms: is a abnormal subclavian artery morphology
